KAT2A (Homo sapiens): relations recorded in curated interaction databases

KAT2A interacts with AATF (IntAct) [PMID 29232376]; ACTL6A (BioGRID) [PMID 11839798]; ADAT3 (BioGRID) [PMID 20946988]; AK6 (HPRD) [PMID 11406595]; AKT1 (BioGRID) [PMID 28205554]; APBB1 (IntAct) [PMID 24284412]; ARF6 (BioGRID) [PMID 35271311]; ATF4 (IntAct) [PMID 17301242]; ATXN7 (IntAct/BioGRID/HPRD) [PMID 15115762, 15932940, 16494529, 17375202, 18206972, 19843541 and 2 more]; ATXN7L1 (BioGRID) [PMID 31753913]; ATXN7L2 (BioGRID) [PMID 31753913]; ATXN7L3 (IntAct/BioGRID) [PMID 18206972, 19114550, 21746879, 24981860, 26186194, 27601583 and 3 more]; BATF2 (IntAct/BioGRID) [PMID 21988832]; BECN1 (BioGRID) [PMID 28205554]; BRCA1 (HPRD) [PMID 16260778]; BRD4 (BioGRID) [PMID 32416067]; BUB1B (IntAct) [PMID 24825348]; CARD8 (BioGRID) [PMID 33961781]; CCND2 (BioGRID) [PMID 28205554]; CCNE1 (BioGRID) [PMID 28205554]; CDK2 (BioGRID) [PMID 19773423]; CDK4 (IntAct/DIP) [PMID 24870244]; CDK6 (BioGRID) [PMID 28205554]; CDK8 (IntAct/BioGRID) [PMID 18418385, 29568061]; CDKN2B (BioGRID) [PMID 28205554].
KAT2A interacts with CEBPB (BioGRID) [PMID 17301242]; COMMD1 (BioGRID) [PMID 19339690]; CORO2B (HPRD) [PMID 14767476]; CREBBP (HPRD) [PMID 9742083]; CRX (BioGRID) [PMID 15932940]; CTBP1 (BioGRID) [PMID 16122695]; CTNNB1 (BioGRID) [PMID 16510874, 20937768]; CUL2 (BioGRID) [PMID 19339690]; CUL4A (BioGRID) [PMID 21987584]; DDB1 (BioGRID) [PMID 11564863, 21987584]; DR1 (BioGRID) [PMID 18838386, 24981860, 33961781]; DTL (BioGRID) [PMID 21987584]; E2F1 (IntAct/BioGRID) [PMID 11418595, 20972224, 24502362, 35140242, 36292703]; E2F3 (IntAct) [PMID 22157815]; E2F4 (BioGRID) [PMID 11418595]; ECHS1 (BioGRID) [PMID 28878358]; EDC4 (BioGRID) [PMID 24981860]; EID1 (BioGRID) [PMID 11964378]; ELF1 (IntAct/BioGRID) [PMID 35140242]; ELF4 (IntAct/BioGRID) [PMID 35140242]; ENY2 (BioGRID) [PMID 18206972, 35271311]; EP300 (HPRD) [PMID 9742083]; ESR1 (IntAct/BioGRID) [PMID 31527615]; ESR2 (BioGRID) [PMID 29509190]; FUBP1 (IntAct) [PMID 21779003].
KAT2A interacts with FZR1 (BioGRID) [PMID 28205554]; GATA2 (BioGRID) [PMID 15001660]; GRM1 (BioGRID) [PMID 28205554]; H1-5 (BioGRID) [PMID 10373431]; H2AC20 (BioGRID) [PMID 8684459, 16096645]; H2AC4 (BioGRID) [PMID 18469533]; H2AC8 (BioGRID) [PMID 18469533]; H2AX (IntAct/BioGRID) [PMID 20224553]; H2BC21 (BioGRID) [PMID 8684459, 16096645]; H2BC3 (BioGRID) [PMID 18469533]; H3-3A (BioGRID) [PMID 28300060]; H3-3B (BioGRID) [PMID 28300060]; H3-4 (BioGRID) [PMID 8684459, 20850016]; H3C1 (IntAct/BioGRID) [PMID 14752096, 16287840, 18838386, 19103755, 29568061]; H3C10 (IntAct/BioGRID) [PMID 14752096, 16287840, 18838386, 19103755, 29568061]; H3C11 (IntAct/BioGRID) [PMID 14752096, 16287840, 18838386, 19103755, 29568061]; H3C12 (IntAct/BioGRID) [PMID 14752096, 16287840, 18838386, 19103755, 29568061]; H3C13 (BioGRID) [PMID 16096645]; H3C14 (BioGRID) [PMID 16096645]; H3C15 (BioGRID) [PMID 16096645]; H3C2 (IntAct/BioGRID) [PMID 14752096, 16287840, 18838386, 19103755, 29568061]; H3C3 (IntAct/BioGRID) [PMID 14752096, 16287840, 18838386, 19103755, 29568061]; H3C4 (IntAct/BioGRID) [PMID 14752096, 16287840, 18838386, 19103755, 29568061]; H3C6 (IntAct/BioGRID) [PMID 14752096, 16287840, 18838386, 19103755, 29568061]; H3C7 (IntAct/BioGRID) [PMID 14752096, 16287840, 18838386, 19103755, 29568061].
KAT2A interacts with H3C8 (IntAct/BioGRID) [PMID 14752096, 16287840, 18838386, 19103755, 29568061]; H4C1 (BioGRID) [PMID 8684459, 14752096, 16096645, 16287840, 18206973, 30804502]; H4C11 (BioGRID) [PMID 8684459, 14752096, 16096645, 16287840, 18206973, 30804502]; H4C12 (BioGRID) [PMID 8684459, 14752096, 16096645, 16287840, 18206973, 30804502]; H4C13 (BioGRID) [PMID 8684459, 14752096, 16096645, 16287840, 18206973, 30804502]; H4C14 (BioGRID) [PMID 8684459, 14752096, 16096645, 16287840, 18206973, 30804502]; H4C15 (BioGRID) [PMID 8684459, 14752096, 16096645, 16287840, 18206973, 30804502]; H4C16 (BioGRID) [PMID 8684459, 14752096, 16096645, 16287840, 18206973, 30804502]; H4C2 (BioGRID) [PMID 8684459, 14752096, 16096645, 16287840, 18206973, 30804502]; H4C3 (BioGRID) [PMID 8684459, 14752096, 16096645, 16287840, 18206973, 30804502]; H4C4 (BioGRID) [PMID 8684459, 14752096, 16096645, 16287840, 18206973, 30804502]; H4C5 (BioGRID) [PMID 8684459, 14752096, 16096645, 16287840, 18206973, 30804502]; H4C6 (BioGRID) [PMID 8684459, 14752096, 16096645, 16287840, 18206973, 30804502]; H4C8 (BioGRID) [PMID 8684459, 14752096, 16096645, 16287840, 18206973, 30804502]; H4C9 (BioGRID) [PMID 8684459, 14752096, 16096645, 16287840, 18206973, 30804502]; HDAC6 (BioGRID) [PMID 35676659]; HDGF (BioGRID) [PMID 20946988]; HECW2 (BioGRID) [PMID 24163370]; HNF4A (IntAct/BioGRID) [PMID 35140242]; HSD11B2 (BioGRID) [PMID 12878208]; IKZF5 (IntAct/BioGRID) [PMID 28514442, 33961781]; IRF1 (BioGRID) [PMID 10022868]; IRF2 (BioGRID) [PMID 10022868]; IRF7 (HPRD) [PMID 12374802]; KAT14 (IntAct/BioGRID) [PMID 18838386, 20562830, 24981860, 31753913, 33961781].
KAT2A interacts with KAT2B (IntAct/BioGRID/HPRD) [PMID 10373431, 24981860]; KDELR2 (BioGRID) [PMID 28205554]; KLF12 (IntAct/BioGRID) [PMID 35140242]; KLF3 (IntAct/BioGRID) [PMID 35140242]; KLF8 (IntAct/BioGRID) [PMID 35140242]; KPNA1 (BioGRID) [PMID 33961781]; KRT2 (BioGRID) [PMID 20946988]; LATS2 (BioGRID) [PMID 28205554]; LDHA (BioGRID) [PMID 20946988]; LHX4 (IntAct/BioGRID) [PMID 35140242]; MAD2L1 (BioGRID) [PMID 33961781]; MAGEA10 (IntAct/BioGRID) [PMID 26186194, 26496610, 28514442, 33961781]; MAGEA9 (BioGRID) [PMID 33961781]; MAGEA9B (BioGRID) [PMID 33961781]; MAP2K3 (BioGRID) [PMID 28205554]; MAP3K7 (BioGRID) [PMID 18838386]; MAPK14 (BioGRID) [PMID 28205554]; MAPK8IP3 (BioGRID) [PMID 20946988]; MAX (DIP/BioGRID) [PMID 10611234, 12660246]; MBIP (IntAct/BioGRID) [PMID 18838386, 24981860, 26186194, 28514442, 33961781]; MECOM (BioGRID) [PMID 23858473]; MED1 (IntAct/BioGRID) [PMID 17967894, 18418385, 20508642]; MED12 (IntAct/BioGRID) [PMID 18418385, 26496610]; MED13 (IntAct) [PMID 18418385]; MED14 (IntAct) [PMID 18418385].
KAT2A interacts with MED15 (IntAct) [PMID 18418385]; MED16 (IntAct/BioGRID) [PMID 17967894, 18418385]; MED17 (IntAct/BioGRID) [PMID 17967894, 18418385]; MED23 (IntAct) [PMID 18418385]; MED24 (IntAct) [PMID 18418385]; MSH2 (HPRD) [PMID 16260778]; MSH6 (HPRD) [PMID 16260778]; MYB (BioGRID) [PMID 10656693]; MYC (BIND/IntAct/DIP/BioGRID/HPRD) [PMID 10611234, 12660246, 16287840, 17967894, 20691906, 28205554 and 2 more]; MYOD1 (IntAct/BioGRID) [PMID 35140242]; NF2 (BioGRID) [PMID 28205554]; NFIX (IntAct/BioGRID) [PMID 35140242]; NME1 (BioGRID) [PMID 25582197]; NOTCH1 (HPRD) [PMID 10747963]; PBX1 (BioGRID) [PMID 23044487]; PCBP2 (BioGRID) [PMID 20946988]; PIPSL (BioGRID) [PMID 33961781]; PLAC1 (IntAct/BioGRID) [PMID 28514442, 33961781]; POLE4 (BioGRID) [PMID 33961781]; PPARG (IntAct/BioGRID) [PMID 19596656, 35140242]; PPARGC1A (BioGRID) [PMID 24371122]; PRKDC (BioGRID) [PMID 9488450]; PTF1A (BioGRID) [PMID 18834332]; PTGES3 (BioGRID) [PMID 23022381]; PYGO2 (BioGRID) [PMID 20937768].
KAT2A interacts with RAD50 (HPRD) [PMID 16260778]; RAE1 (BioGRID) [PMID 20946988]; RASSF1 (BioGRID) [PMID 28205554]; RBPJ (BioGRID) [PMID 10747963]; RELA (BioGRID) [PMID 19339690, 28205554]; RPA1 (BioGRID) [PMID 28854355]; S100P (BioGRID) [PMID 33961781]; SAP130 (HPRD) [PMID 11438666]; SF3B3 (BioGRID/HPRD) [PMID 11406595, 20946988, 31753913, 35271311]; SF3B5 (BioGRID) [PMID 35271311]; SGF29 (IntAct/BioGRID) [PMID 18838386, 20850016, 21746879, 24981860, 26186194, 26496610 and 3 more]; SIRT1 (BioGRID) [PMID 22542455, 23382074]; SIRT2 (IntAct/HPRD) [PMID 12887892]; SMAD1 (BioGRID) [PMID 15009097]; SMAD2 (BioGRID) [PMID 15009097]; SMAD3 (BioGRID) [PMID 15009097]; SMAD5 (BioGRID) [PMID 15009097]; SMAD9 (BioGRID) [PMID 15009097]; SMARCA5 (IntAct/BioGRID) [PMID 30021884]; SP7 (IntAct/BioGRID) [PMID 35140242]; SREBF1 (BioGRID) [PMID 20534441]; STAT3 (BioGRID) [PMID 33531691]; STK11 (BioGRID) [PMID 28205554]; SUPT20H (BioGRID) [PMID 18838386, 19114550, 24981860, 31753913, 33961781]; SUPT3H (IntAct/DIP/BioGRID/HPRD) [PMID 10373431, 11406595, 11564863, 12660246, 17967894, 20946988 and 3 more].
KAT2A interacts with SUPT7L (BioGRID) [PMID 17967894, 24981860, 31753913]; TACC1 (BIND/BioGRID) [PMID 14767476]; TACC2 (BIND/BioGRID/HPRD) [PMID 14767476]; TACC3 (BIND/BioGRID/HPRD) [PMID 14767476]; TADA1 (BioGRID) [PMID 20946988, 24981860, 31753913, 33961781]; TADA2A (IntAct/BioGRID/HPRD) [PMID 8972232, 9488450, 10373431, 12482983, 18838386, 20508642 and 4 more]; TADA2B (BioGRID) [PMID 24981860, 31753913]; TADA3 (IntAct/BioGRID/HPRD) [PMID 10373431, 11406595, 18089809, 18838386, 24981860, 26186194 and 3 more]; TAF10 (IntAct/BioGRID/HPRD) [PMID 10373431, 11406595, 12601814, 15115762, 17375202, 17643375 and 3 more]; TAF12 (BioGRID/HPRD) [PMID 11406595, 24981860, 33961781, 35271311]; TAF2 (IntAct/HPRD) [PMID 10373431, 11406595]; TAF3 (BioGRID/HPRD) [PMID 11438666]; TAF4 (IntAct/BioGRID/HPRD) [PMID 10373431, 11406595]; TAF5 (IntAct/HPRD) [PMID 10373431, 11406595]; TAF5L (IntAct/DIP/BioGRID/HPRD) [PMID 10373431, 11406595, 12660246, 20946988, 24981860, 31753913]; TAF6 (BioGRID/HPRD) [PMID 11406595, 20946988]; TAF6L (IntAct/BioGRID/HPRD) [PMID 11406595, 24981860, 28514442, 31753913, 33961781]; TAF9 (DIP/BioGRID/HPRD) [PMID 11406595, 11564863, 12660246, 17967894, 20946988, 24981860 and 1 more]; TAF9B (BioGRID) [PMID 15899866, 24981860, 31753913]; TCF3 (BioGRID) [PMID 23044487, 28205554]; TIRAP (BioGRID) [PMID 23382074]; TOP3B (BioGRID) [PMID 35748872]; TP53 (BioGRID) [PMID 18250150, 28205554, 31753913]; TP53BP1 (IntAct/BioGRID) [PMID 29656893]; TRRAP (IntAct/BioGRID/HPRD) [PMID 10373431, 10611234, 11406595, 11931763, 12660246, 15115762 and 8 more].
KAT2A interacts with TSC1 (BioGRID) [PMID 28205554]; TTYH2 (BioGRID) [PMID 28205554]; TUBB (BioGRID) [PMID 20691906]; UBAP2L (BioGRID) [PMID 18838386]; UBE2I (BioGRID) [PMID 15561718]; USP22 (IntAct/BioGRID) [PMID 18206972, 18206973, 18838386, 19114550, 19615732, 21746879 and 4 more]; VHL (IntAct) [PMID 17353931]; WDHD1 (IntAct/BioGRID) [PMID 21725360, 21987584]; WDR37 (BioGRID) [PMID 24981860]; WDR5 (IntAct/BioGRID) [PMID 18838386, 26186194, 28514442, 30274785, 33961781]; XBP1 (BioGRID) [PMID 25426559]; XRCC5 (BIND/BioGRID) [PMID 9488450, 9488451]; XRCC6 (BIND/BioGRID/HPRD) [PMID 9488450, 9488451]; YEATS2 (BioGRID) [PMID 18838386, 24981860, 31753913]; YY1 (IntAct/BioGRID) [PMID 35140242]; ZNF148 (BioGRID) [PMID 21828133]; ZZZ3 (IntAct/BioGRID) [PMID 18838386, 20562830, 24981860, 31753913].
KAT2A is affected by zinc atom (IntAct) [PMID 9603525, 10373431, 10591645, 11406595, 11564863, 14681455 and 12 more].
KAT2A is in a complex with ADA (CORUM) [PMID 26468280]; ATXN7 (IntAct/CORUM) [PMID 9603525, 10373431, 10591645, 11406595, 11564863, 12601814 and 15 more]; ATXN7L1 (CORUM) [PMID 26468280]; ATXN7L2 (CORUM) [PMID 26468280]; ATXN7L3 (IntAct/CORUM) [PMID 9603525, 10373431, 10591645, 11406595, 11564863, 14681455 and 15 more]; BRCA1 (CORUM) [PMID 16260778]; DLD (CORUM) [PMID 29211711]; DLST (CORUM) [PMID 29211711]; DR1 (IntAct/CORUM) [PMID 14681455, 18838386, 19103755, 19936620, 20562830, 22055187 and 1 more]; ENY2 (IntAct/CORUM) [PMID 9603525, 10373431, 10591645, 11406595, 11564863, 14681455 and 13 more]; ESR1 (CORUM) [PMID 11931763]; KAT14 (IntAct/CORUM) [PMID 14681455, 18838386, 19103755, 19936620, 20562830, 22055187 and 1 more]; MAP3K7 (CORUM) [PMID 18838386]; MAX (CORUM) [PMID 10611234]; MBIP (IntAct/CORUM) [PMID 14681455, 18838386, 19103755, 19936620, 20562830, 22055187 and 1 more]; MED1 (CORUM) [PMID 11931763]; MED12 (CORUM) [PMID 11931763]; MED13 (CORUM) [PMID 11931763]; MED14 (CORUM) [PMID 11931763]; MED16 (CORUM) [PMID 11931763]; MED17 (CORUM) [PMID 11931763]; MED23 (CORUM) [PMID 11931763]; MED24 (CORUM) [PMID 11931763]; MSH2 (CORUM) [PMID 16260778]; MSH6 (CORUM) [PMID 16260778].
KAT2A is in a complex with MYC (CORUM) [PMID 10611234]; OGDH (CORUM) [PMID 29211711]; POLE3 (CORUM) [PMID 18838386]; POLE4 (CORUM) [PMID 18838386]; SAP130 (CORUM) [PMID 18838386]; SF3B3 (IntAct/CORUM) [PMID 9603525, 10373431, 10591645, 11564863, 12601814, 14681455 and 13 more]; SF3B5 (IntAct) [PMID 11564863, 14681455, 15115762, 18206972, 18250150, 18936164 and 8 more]; SGF29 (IntAct/CORUM) [PMID 11564863, 14681455, 15115762, 18206972, 18250150, 18838386 and 14 more]; SUPT20H (IntAct/CORUM) [PMID 11564863, 14681455, 15115762, 18206972, 18250150, 18838386 and 10 more]; SUPT3H (IntAct/CORUM) [PMID 9603525, 9726987, 10373431, 10591645, 11406595, 11564863 and 18 more]; SUPT7L (IntAct/CORUM) [PMID 11564863, 14681455, 15115762, 18206972, 18250150, 18838386 and 10 more]; TADA1 (IntAct/CORUM) [PMID 11564863, 14681455, 15115762, 18206972, 18250150, 18838386 and 9 more]; TADA2A (IntAct/CORUM) [PMID 14681455, 18838386, 19103755, 19936620, 20562830, 22055187 and 1 more]; TADA2B (IntAct/CORUM) [PMID 11564863, 14681455, 15115762, 18206972, 18206973, 18250150 and 11 more]; TADA3 (IntAct/CORUM) [PMID 9603525, 10373431, 10591645, 11406595, 11564863, 12601814 and 22 more]; TAF10 (IntAct/CORUM) [PMID 9603525, 10373431, 10591645, 11406595, 11564863, 12601814 and 18 more]; TAF12 (IntAct/CORUM) [PMID 9603525, 10373431, 10591645, 11406595, 11564863, 12601814 and 16 more]; TAF13 (CORUM) [PMID 10591645]; TAF2 (IntAct/CORUM) [PMID 9603525, 10373431, 10591645, 11406595, 12601814, 14681455 and 4 more]; TAF4 (IntAct/CORUM) [PMID 9603525, 10373431, 10591645, 11406595, 12601814, 14681455 and 4 more]; TAF5 (IntAct/CORUM) [PMID 9603525, 10373431, 10591645, 11406595, 12601814, 14681455 and 4 more]; TAF5L (IntAct/CORUM) [PMID 9603525, 10373431, 10591645, 11406595, 11564863, 12601814 and 17 more]; TAF6 (IntAct/CORUM) [PMID 9603525, 10373431, 10591645, 11406595, 12601814, 14681455 and 4 more]; TAF6L (IntAct/CORUM) [PMID 9603525, 10373431, 10591645, 11564863, 12601814, 14681455 and 15 more]; TAF7 (IntAct/CORUM) [PMID 9603525, 10373431, 10591645, 11406595, 12601814, 14681455 and 4 more].
KAT2A is in a complex with TAF9 (IntAct/CORUM) [PMID 9603525, 9726987, 10373431, 10591645, 11406595, 11564863 and 18 more]; TAF9B (CORUM) [PMID 15899866, 18206973, 26468280]; TRRAP (IntAct/CORUM) [PMID 9603525, 10373431, 10591645, 10611234, 11406595, 11564863 and 20 more]; UBAP2L (CORUM) [PMID 18838386]; USP22 (IntAct/CORUM) [PMID 9603525, 10373431, 10591645, 11406595, 11564863, 14681455 and 15 more]; WDR5 (IntAct/CORUM) [PMID 14681455, 18838386, 19103755, 19936620, 20562830, 22055187 and 1 more]; YEATS2 (IntAct/CORUM) [PMID 14681455, 18838386, 19103755, 19936620, 20562830, 22055187 and 1 more]; ZZZ3 (IntAct/CORUM) [PMID 14681455, 18838386, 19103755, 19936620, 20562830, 22055187 and 1 more].